Transcription factor: PRDM9 (PR/SET domain 9)
Species: Homo sapiens
Database: ChEA3 tissue library, urinary
Content: genes co-expressed with the factor in samples of this tissue

Co-expressed genes (300):
CHRNA2, SRRM4, KASH5, TREML2, CYCSP29, TUBB8, RP1-130L23.1, FAM120C, SMIM21, RP11-396C23.3, RP11-37J13.1, BORCS8, PLA2G7, RP11-123M21.2, RPL7P57, CYLC2, RP4-764D2.1, PGAM1P2, TNPO1P3, RP11-722G7.1, ST13P18, ATP5F1AP7, IRAK1BP1, RP11-434I12.5, DRC5,
RP11-411B10.5, CBX3P5, PAX4, AC079305.5, AC099535.4, CTD-2533K21.1, KB-1205A7.1, RP11-795H16.2, CTB-95D12.1, C10orf53, CHCHD3P3, RP11-12A20.7, HSP90AB7P, HNRNPA3P2, RP11-386M24.4, TOMM20P2, AHCYP5, RP1-136J15.5, RP4-791C19.1, RP11-1109M24.13, ATP6V1E1P1, ABHD17AP4, PTMAP8, HMGB1P12, SUPT20HL2,
RP11-471J7.1, RP11-124D2.7, EIF3LP3, EIF5P1, CACNG2, RP1-146I3.1, GAPDHP51, CROCCP1, HNRNPA1P46, MTHFD1P1, CTD-2179L22.1, RPLP1P11, RP11-214N15.5, CTAGE1, EEF1A1P27, ACTR3P3, RP11-482L11.1, RP11-92C4.4, TECRP2, GLDCP1, RP11-286H14.4, AC012066.1, EEF1GP3, RPS4XP3, GPX6,
RP6-218J18.2, RP11-343B5.1, THAP12P9, VTI1BP1, YWHAEP5, AC079753.5, BTF3L4P3, SLC25A5P8, CLUHP6, RPL29P24, TTC4P1, PGK1P2, AC009263.2, RP11-524L6.2, RP11-814E24.1, HSPD1P8, DPH3P1, AC017079.3, RP13-75G22.1, AC108039.1, RP11-110J1.2, DHX9P1, RP11-467L13.4, RP11-305L7.5, RP11-438L7.3,
RP11-161H23.10, PIN4P1, UBBP4, RP11-347H15.2, VDAC1P10, FAM216B, ANP32BP3, NACA3P, EEF1B2P2, POTEKP, RP11-585F1.8, IMMTP1, RP11-759L5.2, RPS17P2, RP11-746M1.8, RP11-638O6.1, ACTG1P17, TNPO1P2, RPS8P3, RP5-837J1.1, HNRNPA3P16, RHOT1P3, RP11-481K9.4, CTD-2122P11.1, RPL34P33,
RPSAP28, RP11-680L20.1, RP11-166J22.1, RP11-747H12.4, RP3-510O8.3, PSAPL1, OR7A17, RP11-329A14.2, RPL35P5, SLC18A1, COX6CP16, EEF1A1P16, COPS5P1, SNAP23P1, ATP5F1BP1, RP11-204K16.1, AFG3L2P1, NUCKS1P1, SNRPCP8, CHCHD3P1, RP11-492I2.1, HLA-F, AC068137.13, SSX2B, VWA8P1,
ALDH7A1P3, RP11-369G6.2, BRWD1P2, RP11-603K19.1, RP11-490K7.1, RP11-697N18.1, RP3-406A7.3, RP11-252I13.1, XXBAC-B444P24.10, RPL10L, RP11-471G13.2, VDAC1P11, GOLM2P1, RPL17P20, RIOK3P1, ARL2BPP2, RPL5P29, RPL7AP66, RP11-334L9.1, RP11-129H15.4, HNRNPA1P43, RP11-229A12.2, AC114755.4, PSMC1P10, HNRNPA1P18,
RP11-313E4.1, AHCYP7, WASF4P, SUCLA2P3, COX6CP10, VDAC1P2, RPL17P51, OR7E59P, RP11-51O6.1, RP11-967K21.2, CTD-2200P10.1, RP11-32B5.1, RP4-803A2.1, SUCLG2P2, RP11-956A19.1, AC026271.5, RP11-480I12.2, GOT2P2, EEF1DP5, LGMNP1, HSP90AB6P, RP11-76H14.5, RP1-182O16.1, RP1-144F13.4, PTMAP2,
COX5BP1, ALDOAP2, RP11-265B8.5, RP11-359B20.1, CTD-2269E23.2, PDIA3P1, RP11-440K22.1, HSPA1L, AL138479.3, CTB-85P21.1, RP11-126D17.1, BRAFP1, RP11-567G24.1, COP1P1, AC111200.7, SDHDP2, HNRNPA3P1, RP11-829H16.2, RP11-549B18.3, RPS7P11, CTD-2061E19.1, PPP2R2DP1, EEF1A1P7, GAPDHP44, AC002056.3,
RPL18P13, RP11-58A17.2, AP000568.2, RP11-641A6.5, ANP32AP1, RPL10P1, RP11-178L8.1, CTNNA1P1, RP13-347D8.1, OR7E162P, AC079112.1, RP11-388B24.4, RP11-543B16.2, HNRNPA3P15, LIPJ, PEBP1P2, GTF2IP9, AC092573.2, RP11-322A17.1, RP11-42O15.2, RP11-804H8.5, PAICSP2, RPSAP11, CTC-448F2.3, HNRNPH1P3,
POTEJ, AKAP17BP, RPL7P5, KRT26, RPL4P3, AC009413.2, HSP90B2P, RP11-78H18.2, SBF1P1, RP5-934G17.6, RP6-29D12.3, ABCF2P1, NDUFB9P2, RP11-672L10.5, AC104076.2, AIMP1P1, RP11-215P8.1, ENTR1P2, RP11-185N2.1, C1DP2, RPS7P6, RBM8B, AC004854.5, UBBP3, RP11-23F23.3,
RPL24P4, EIF2S2P3, PTMAP1, RPL4P4, SUB1P1, RP4-800M22.1, AC005795.1, KCNJ5, FCF1P4, NDUFAF4P1, RP11-106D4.3, RPL7AP38, DPP3P1, RP11-157J24.1, FTH1P2, BRD7P5, OLA1P1, PTGES3P1, GAPDHP65, RPS23P7, AC009502.1, CTA-714B7.4, HMGB3P31, PNKDP1, POLR2MP1
